NFYC
Homo sapiens, miEAA, TransmiR Transcription factors precursor

microRNAs (75):
hsa-mir-103a-2, hsa-mir-12136, hsa-mir-1236, hsa-mir-1244-1, hsa-mir-1291, hsa-mir-1322, hsa-mir-148b, hsa-mir-22, hsa-mir-2278, hsa-mir-23b, hsa-mir-24-1, hsa-mir-2467, hsa-mir-27b, hsa-mir-301a, hsa-mir-3140, hsa-mir-3143, hsa-mir-3146, hsa-mir-3153, hsa-mir-3162, hsa-mir-3192, hsa-mir-3198-2, hsa-mir-339, hsa-mir-33a, hsa-mir-3651, hsa-mir-3652,
hsa-mir-3654, hsa-mir-3655, hsa-mir-3677, hsa-mir-3940, hsa-mir-4258, hsa-mir-4440, hsa-mir-4441, hsa-mir-4453, hsa-mir-4485, hsa-mir-4512, hsa-mir-4517, hsa-mir-454, hsa-mir-4657, hsa-mir-4690, hsa-mir-4721, hsa-mir-4727, hsa-mir-4745, hsa-mir-4748, hsa-mir-4782, hsa-mir-4784, hsa-mir-4999, hsa-mir-5088, hsa-mir-544b, hsa-mir-589, hsa-mir-6081,
hsa-mir-629, hsa-mir-638, hsa-mir-640, hsa-mir-6529, hsa-mir-658, hsa-mir-6721, hsa-mir-6759, hsa-mir-6762, hsa-mir-6766, hsa-mir-6785, hsa-mir-6791, hsa-mir-6793, hsa-mir-6799, hsa-mir-6833, hsa-mir-6840, hsa-mir-6850, hsa-mir-6855, hsa-mir-6883, hsa-mir-6884, hsa-mir-7109, hsa-mir-761, hsa-mir-769, hsa-mir-8071-1, hsa-mir-940, hsa-mir-943
